DNM1
Saccharomyces cerevisiae, YeastEnrichr library GO Biological Process 2018

Set type: genes annotated to a Gene Ontology biological process

Genes (52):
- ERG29 (Erg29p)
- NUM1 (Num1p)
- AIM17 (Aim17p)
- RPN11 (proteasome regulatory particle lid subunit RPN11)
- ATP10 (Atp10p)
- OMA1 (metalloendopeptidase)
- UTH1 (SUN family protein UTH1)
- MDM34 (ERMES complex subunit MDM34)
- MDM35 (Mdm35p)
- MDM36 (Mdm36p)
- PIF1 (DNA helicase PIF1)
- DML1 (Dml1p)
- THI4 (thiamine thiazole synthase)
- MGM1 (dynamin-related GTPase MGM1)
- VPS1 (dynamin-like GTPase VPS1)
- ZIM17 (Zim17p)
- NGR1 (Ngr1p)
- PUF3 (mRNA-binding protein PUF3)
- AFG3 (AAA family ATPase AFG3)
- RRM3 (DNA helicase)
- YME1 (i-AAA protease YME1)
- MRS1 (Mrs1p)
- HMI1 (ATP-dependent 3'-5' DNA helicase)
- ATP12 (ATP synthase complex assembly protein ATP12)
- HCM1 (Hcm1p)
- MDM32 (Mdm32p)
- OXA1 (membrane insertase OXA1)
- ABF2 (DNA-binding protein ABF2)
- SSA1 (Hsp70 family ATPase SSA1)
- ATP11 (Atp11p)
- SOM1 (Som1p)
- DMO1 (Dmo1p)
- ACO1 (aconitate hydratase ACO1)
- CAF4 (Caf4p)
- YHM2 (Yhm2p)
- FZO1 (mitofusin)
- UGO1 (mitofusin complex protein UGO1)
- TPK3 (cAMP-dependent protein kinase catalytic subunit TPK3)
- RCF1 (respiratory supercomplex assembly factor RCF1)
- MDV1 (Mdv1p)
- ATP14 (F1F0 ATP synthase subunit h)
- YFH1 (ferroxidase)
- KGD2 (dihydrolipoyl transsuccinylase)
- YME2 (Yme2p)
- MDM30 (SCF ubiquitin ligase complex subunit MDM30)
- EMI1 (Emi1p)
- MDM31 (Mdm31p)
- YDJ1 (type I HSP40 co-chaperone YDJ1)
- SHE9 (She9p)
- EXO5 (Exo5p)
- MIX17 (Mix17p)
- FUN14 (Fun14p)
